Organism: Candida albicans SC5314
Source: Gene Ontology annotations
Aspect: biological process
Further genes annotated only to more specific terms: 1012
Evidence codes: IDA direct assay

Genes annotated directly (4):
- SAP3 (aspartyl protease SAP3): acts upstream of or within, IDA PMID:11004559
- SAP1 (aspartyl protease SAP1): acts upstream of or within, IDA PMID:11004559
- SAP2 (Sap2p): acts upstream of or within, IDA PMID:11004559
- SAP6 (aspartyl protease SAP6): acts upstream of or within, IDA PMID:11004559

GO term: protein metabolic process
The chemical reactions and pathways involving a protein. Includes protein modification.
Identifier: GO:0019538
Synonyms: cellular protein metabolic process; cellular protein metabolism; protein metabolic process and modification; protein metabolism; protein metabolism and modification
Parent terms: is a macromolecule metabolic process; is a primary metabolic process
Child terms with annotated genes: translation (402); proteolysis (74); glycoprotein metabolic process (85); protein repair (1); protein catabolic process (183); protein modification process (248); lipoprotein metabolic process (1); protein maturation (150); protein biosynthetic process (402); amyloid fibril formation (1)
